Organism: Homo sapiens
Source: Gene Ontology annotations
Aspect: biological process
Evidence codes: IDA direct assay; IEA electronic annotation; IMP mutant phenotype

Genes annotated directly (3):
- CEACAM1 (CEA cell adhesion molecule 1): involved in, IMP PMID:23696226
- HAVCR2 (hepatitis A virus cellular receptor 2): involved in, IEA
- TGFB1 (transforming growth factor beta 1): involved in, IDA (occurs in natural killer cell) PMID:24586048

GO term: negative regulation of natural killer cell mediated cytotoxicity directed against tumor cell target
Any process that stops, prevents, or reduces the frequency, rate, or extent of natural killer cell mediated cytotoxicity directed against tumor cell target.
Identifier: GO:0002859
Synonyms: down regulation of natural killer cell mediated cytotoxicity directed against tumor cell target; down-regulation of natural killer cell mediated cytotoxicity directed against tumor cell target; downregulation of natural killer cell mediated cytotoxicity directed against tumor cell target
Parent terms: is a negative regulation of natural killer cell mediated immune response to tumor cell; is a regulation of natural killer cell mediated cytotoxicity directed against tumor cell target; is a negative regulation of natural killer cell mediated cytotoxicity
Regulates: negatively regulates natural killer cell mediated cytotoxicity directed against tumor cell target
